Organism: Homo sapiens
Source: Harmonizome dataset HuGE Navigator Gene-Phenotype Associations
Set type: phenotype
Association: gene-phenotype associations by automated GWAS curation
Measurement: genetic association by text-mining

Genes (9):
ACE, LIPC, LPL, LIPG, LDLR, CETP, AGTR1, AGT, APOA5

Gene set: Hyperlipoproteinemia Type I
